# glyoxalase III activity

Organism: Bos taurus
Source: Gene Ontology annotations
Aspect: molecular function
Evidence codes: IBA biological aspect of ancestor

Catalysis of the reaction: methylglyoxal + H2O = D-lactate.

Genes annotated directly (2):
- GATD1 (glutamine amidotransferase class 1 domain containing 1): enables, IBA
- PARK7 (Parkinsonism associated deglycase): enables, IBA

Identifier: GO:0019172
Synonyms: (R)-lactate hydro-lyase; D-lactate dehydratase
Parent terms: is a hydro-lyase activity
